Ganglioside GT3 (d18:1/23:0)
Homo sapiens, Harmonizome dataset HMDB Metabolites of Enzymes

Link: http://www.hmdb.ca/metabolites/HMDB12076
Set type: metabolite
Association: protein-metabolite associations by manual literature curation
Measurement: association by literature curation

Genes (39):
- B3GALT5 (beta-1,3-galactosyltransferase 5)
- B3GNT5 (UDP-GlcNAc:betaGal beta-1,3-N-acetylglucosaminyltransferase 5)
- CD1A (CD1a molecule)
- CD1B (CD1b molecule)
- CD1C (CD1c molecule)
- CD1D (CD1d molecule)
- CD1E (CD1e molecule)
- CPTP (ceramide-1-phosphate transfer protein)
- GBA2 (glucosylceramidase beta 2)
- GBGT1 (globoside alpha-1,3-N-acetylgalactosaminyltransferase 1 (FORS blood group))
- GLTP (glycolipid transfer protein)
- GLTPD2 (glycolipid transfer protein domain containing 2)
- GM2A (ganglioside GM2 activator)
- GPAA1 (glycosylphosphatidylinositol anchor attachment 1)
- LBP (lipopolysaccharide binding protein)
- NPC2 (NPC intracellular cholesterol transporter 2)
- PIGA (phosphatidylinositol glycan anchor biosynthesis class A)
- PIGB (phosphatidylinositol glycan anchor biosynthesis class B)
- PIGC (phosphatidylinositol glycan anchor biosynthesis class C)
- PIGF (phosphatidylinositol glycan anchor biosynthesis class F)
- PIGG (phosphatidylinositol glycan anchor biosynthesis class G (EMM blood group))
- PIGH (phosphatidylinositol glycan anchor biosynthesis class H)
- PIGK (phosphatidylinositol glycan anchor biosynthesis class K)
- PIGL (phosphatidylinositol glycan anchor biosynthesis class L)
- PIGM (phosphatidylinositol glycan anchor biosynthesis class M)
- PIGN (phosphatidylinositol glycan anchor biosynthesis class N)
- PIGO (phosphatidylinositol glycan anchor biosynthesis class O)
- PIGP (phosphatidylinositol glycan anchor biosynthesis class P)
- PIGQ (phosphatidylinositol glycan anchor biosynthesis class Q)
- PIGS (phosphatidylinositol glycan anchor biosynthesis class S)
- PIGT (phosphatidylinositol glycan anchor biosynthesis class T)
- PIGU (phosphatidylinositol glycan anchor biosynthesis class U)
- PIGV (phosphatidylinositol glycan anchor biosynthesis class V)
- PIGW (phosphatidylinositol glycan anchor biosynthesis class W)
- PIGX (phosphatidylinositol glycan anchor biosynthesis class X)
- PIGY (phosphatidylinositol glycan anchor biosynthesis class Y)
- PIGZ (phosphatidylinositol glycan anchor biosynthesis class Z (Gwada blood group))
- PLEKHA8 (pleckstrin homology domain containing A8)
- PLEKHA8P1 (pleckstrin homology domain containing A8 pseudogene 1)
